Set: PMC7327976-mmc12.xlsx-up CKD SGs-Gene
Species: Homo sapiens
Database: Enrichr library Rummagene signatures
Study: PMC7327976
Set type: gene sets mined from supplementary tables of open-access papers
Resource: https://rummagene.com/

Labelled up (16):
- MMP13 (matrix metallopeptidase 13)
- F10 (coagulation factor X)
- AMBP (alpha-1-microglobulin/bikunin precursor)
- CGREF1 (cell growth regulator with EF-hand domain 1)
- TNFAIP6 (TNF alpha induced protein 6)
- NRP2 (neuropilin 2)
- C3 (complement C3)
- FETUB (fetuin B)
- LRP8 (LDL receptor related protein 8)
- MASP1 (MBL associated serine protease 1)
- TGFB2 (transforming growth factor beta 2)
- DKK3 (dickkopf Wnt signaling pathway inhibitor 3)
- COLEC11 (collectin subfamily member 11)
- OLFM1 (olfactomedin 1)
- ADAM9 (ADAM metallopeptidase domain 9)
- F3 (coagulation factor III, tissue factor)
